Organism: Homo sapiens
Source: Harmonizome dataset HMDB Metabolites of Enzymes
Set type: metabolite
Association: protein-metabolite associations by manual literature curation
Measurement: association by literature curation

Genes (34):
APOE, CPT1B, CETP, APOC3, CEL, PLB1, P4HB, DGAT2, APOA5, MOGAT1, MGLL, CD36, LIPF, APOB, APOA1, MTTP, LIPA, CES1, PNPLA4, LIPG, CPT1A, PNLIP, PNLIPRP1, CPT2, LIPC,
LIPE, SLC27A1, DGAT1, PNPLA3, PNLIPRP2, LPL, APOA4, MOGAT2, MOGAT3

Gene list: TG(22:1(13Z)/20:5(5Z,8Z,11Z,14Z,17Z)/18:3(6Z,9Z,12Z))
Link: http://www.hmdb.ca/metabolites/HMDB51853
